inositol 1,4,5-trisphosphate-gated calcium channel activity
Macaca mulatta, Gene Ontology annotations

Enables the transmembrane transfer of a calcium ion by a channel that opens when inositol 1,4,5-trisphosphate (IP3) has been bound by the channel complex or one of its constituent parts.

Identifier: GO:0005220
Synonyms: inositol 1,4,5-trisphosphate-sensitive calcium-release channel activity; inositol-1,4,5-trisphosphate receptor activity; InsP3 receptor; IP3 receptor activity
Parent terms: is a intracellularly gated calcium channel activity
Child terms with annotated genes: inositol 1,4,5-trisphosphate receptor activity involved in regulation of postsynaptic cytosolic calcium levels (1)
Aspect: molecular function
Evidence codes: IBA biological aspect of ancestor; IEA electronic annotation

Genes annotated directly (3):
- ITPR2 (inositol 1,4,5-trisphosphate receptor type 2): enables, IEA; IBA
- ITPR3 (inositol 1,4,5-trisphosphate receptor type 3): enables, IEA
- ITPR1 (inositol 1,4,5-trisphosphate receptor type 1): enables, IEA; IBA
